# Hoxd13 (homeobox D13)

Organism: Mus musculus
Source: ChIP-Atlas target genes
Method: ChIP-seq peaks within 1 kb of the transcription start site, averaged over public experiments; at most 1,000 genes are listed

Genes ranked by mean peak score (1000):
Arhgap10, Trim2, Mllt10, Cdca7, Hoxc5, Pxk, Hoxa11, Nck2, Taf6, Cnpy4, Ankrd10, Hoxa9, Prepl, Camkmt, Ppp3ca, Rpl32, Larp1, Plpp3, Dusp4, Hoxb8, Hoxd3, Rnf187, Klhl5, Pitrm1, N4bp2l2,
Hoxd9, Mcub, Hoxb4, Tnrc18, Stra6l, Dhrs3, Zdhhc7, Hoxa4, H2az2, C330018D20Rik, Zfp64, H4c11, Tmem245, Ssbp2, Fstl1, Ssbp3, Cdc6, Has2, Greb1, Axin2, Zmiz1, Sesn1, Zfp28, Pdlim4, Smad6,
Fmo6, Wdr6, Ntaq1, Sema3c, Tex14, Grcc10, Snx1, Erg, Kmt5c, Arhgap11a, Ostc, Col9a1, Riok2, Gja1, H4f16, Plekhg2, Phc2, Cyth1, Itprip, Mknk1, Tti2, Nfatc2, Asmt, Wasf1, Cdc40,
Tssc4, 1700008O03Rik, Akr1b8, Usp39, Rab5b, Rab11b, Olfml3, Srf, Calml4, Etv5, Csf1, Tcerg1, Plekhf2, Gpn3, Fam216a, Unc13a, Klf7, Ttc3, Pigp, Pgghg, Gm973, Dhx35, Chchd2l2, Wdr49, Gcnt2,
Kdm5c, Hoxd4, Hand2, Srsf7, Rnf122, Sulf1, Cxxc4, Btbd7, Uggt1, Tdp1, Plec, Efcab11, Hes1, Atg10, Pgpep1l, Mdga1, Itsn1, Gtf3c6, Cryzl1, Ogt, Mnd1, Hoxc4, Ifit2, Igf2bp3, Gid4,
Zfp512b, Fbxl2, Atp5mc2, Serpinb13, Zbtb5, Pdlim3, Fbrs, Kazn, Pth1r, Iqschfp, Iqcj, Prrx1, Fzd10, Eps15l1, Asf1b, Hadh, Tm9sf2, Atl2, Alyref2, Znrf1, Rbm14, Gm21992, Hexim2, Kat6b, Arid5b,
Atg4d, Sema6d, Med13l, Lims1, Spry4, Mrpl22, Il17d, Maco1, Fzd2, Pik3r3, Pick1, Fut10, Hmgn2, Emx2, Pde4b, Zkscan5, Usp1, Riiad1, Siral2, Dusp5, Dlgap5, Tcp11l2, Hoxd11, Gmnc, Psmg2,
Cep76, Calm2, Myo10, Mindy4, Eapp, Adgrl1, Meox1, Ppat, Paics, Proser1, Nhlrc3, Gm19774, Lta4h, Atoh1, Magi1, Pla2g4a, Sspn, Setdb1, Serinc5, Phf5a, Lama3, Hjurp, Aco2, A730008H23Rik, Skida1,
Pnrc1, Ctdp1, Pfn1, Asb4, Lasp1, Tent5b, Dppa1, C2cd5, Aph1a, H2bc21, H2ac21, H2ac20, Cfap44, Smad4, Plcxd2, Nsmce3, Sema3a, Rpl3, Tbc1d17, Taf11, Smpd5, Evi5l, Cited1, Akt1s1, Ramp2,
Dusp6, Pik3ca, Akt2, Vps45, Vgf, Chchd3, Pcm1, Zfp260, Stat3, Abca8b, Ccdc85c, Arg1, Cdk12, H2bc6, H1f4, Impdh2, Tll1, Prpf40a, Pcdh18, Arl6ip6, Rpl18a, Myo1h, Zfp1, Acp6, Shisa3,
Nid2, Ctnnb1, Chac2, Maz, Gjc1, Lmo4, Smad3, Hspa9, Sox4, Osbp, Elp6, Lemd3, Mllt3, Zfp36l1, Trim12c, Rtraf, Krt32, Ilf2, Gpx7, Gpr19, Vcp, Zfhx4, Ranbp2, Hsph1, Hoxc11,
Esr1, Usp5, Twist1, Tbl2, Rnf26, Rab11fip1, Nup93, Cdca3, Nrxn1, Twist2, Cacnb2, Mycn, Hoxa3, Myo1b, Masp1, Tmco6, Tanc1, Slc16a6, Papss1, Nme6, Ergic1, Arsg, Dpysl2, Hnrnpf, Fryl,
Sox11, Tnrc6a, Tmem138, Cyb561a3, Nr6a1, Crebzf, Prdm11, Gpr3, Gpr137b, Gm5148, Defb11, Dnaaf9, H4c9, H2bc11, H2ac11, Rassf9, Maf, Akap11, Tmem181a, Sox6, Plk1, Nanp, Prdm16, Emp1, Ptch1,
Wbp1, Clec14a, Tlx3, Dhx33, Sdhaf2, Ranbp9, Evx2, Cpsf7, Cdc42ep4, Crebl2, Stx5a, Cdh2, Tex54, Chaf1a, Psma8, Rdm1, Thra, Qars1, Pip5k1c, Nbl1, Fgd4, Engase, Ccdc61, Bcl9l, Etv4,
Vax2, Mia2, Zfp521, Mpp2, Wbp1l, Tulp3, Tprkb, Rgs4, Nudcd2, Nfxl1, Nat8f1, Hmmr, Cpsf4l, Arhgef17, Tlr6, Klhl14, Hoxb13, Rps27a, Mideas, Clhc1, Triobp, Lmo2, Glo1, Rnf4, Dux,
BC107364, Scfd1, Mthfsl, Spry2, Nhsl1, Neurl4, Lrrtm4, Ift27, Sack1d, Pierce2, Ccpg1, Atp6v0d1, 2810408A11Rik, Lxn, H4c18, H2ac24, Disp1, Tle4, Chd1, Plekhm3, Shox2, Ice2, Cnbp, Smoc1, Eloc,
Atp5mg, Ltbp1, Zfp317, Ufsp1, Rfesd, Pfdn1, Krt87, Sp1, Nfkb1, Elovl6, Sorbs2, Plxdc2, Rbm46, Wdr95, Gm5127, Elavl2, Spag9, Reep3, Gtpbp8, Farp2, Dusp7, Xab2, Wdfy2, Vamp1, Smarcal1,
Pet100, Pccb, Nvl, Krt35, Katna1, Hydin, Gcat, Gpr15lg, Efnb2, Ahcyl2, Nadk2, H2bc14, Ing1, Atad2, Sting1, Ralgps2, Slc25a17, Poldip3, Nhlrc2, Naa25, Mageb3, Gtf2h4, Fgfr3, Ddx5, Dclre1a,
Ctdspl2, Coq10a, Cep95, Cenpm, Cecr2, Ccdc30, Zfp608, Tut4, Trip4, Tgif1, Csnk1g1, Wnk1, Ncor2, Gabpb2, Enah, Rpl23a, Jmjd1c, Creb5, Yars1, Tfap2a, S100pbp, Arid1b, Arhgap24, Ypel1, Vps36,
Samd14, Pramel12, Ppan, Miip, Lrp8, Irf8, Fv1, Faap24, En2, Polr1g, Aunip, Arvcf, Msx2, Mcc, Actr10, Spata31e2, Irs2, Cbx5, Mapkbp1, Zcchc7, Phaf1, Ccng2, Marcks, Tut1, Ttc8,
Tpra1, Tpd52, Tomm7, Tma7, Tax1bp3, Rbm25, Pgam1, Nfkbia, Krt39, Hmgcll1, Emc6, Ccdc51, Alg9, Ak1, Dct, Add3, H4c3, Zfp688, Vil1, Tmem60, Pnpla6, Pmepa1, Plxnb1, Phtf2, Lcn6,
Homer3, Hax1, Eprs1, Dnaaf3, Dad1, Ash2l, Abhd4, Ttc17, Svopl, Prickle2, Nedd4, Usf3, Snrnp35, Nfatc4, Snx5, Rhobtb3, Mgme1, Gdf11, Zfp335, Wls, Ube2s, U2af2, Trim23, Trappc13, Trappc1,
Tlr3, Tle6, Srrm1, Shld3, Sfxn2, Npy1r, Mtmr10, Mmp9, Med13, Klhl21, Jmjd8, Ganab, Fgf7, Dnajb5, D930020B18Rik, Crispld1, Cntrob, Cic, Arl3, Abcg2, Phip, Jund, Gsto1, Tcp11l1, Srpk2,
Homer1, H3c2, H2ac4, Ctdsp2, Rbm5, H3c13, H2bc18, Drosha, 6030458C11Rik, Sntb2, Myl6, Mrc2, Itprid2, Rrm2, Pcnx1, Dlg2, Tnc, Tma16, Taf5, Slc25a25, Sdr42e1, Rptor, Rcan1, Rbfox3, Pde1a,
Nudt1, Nono, Mthfs, Mmp17, Gtpbp1, Gfod1, Endou, Bsdc1, Adamts10, Gse1, Smarca2, Sfi1, Pip4p2, Mycbp2, Kdm3a, Scd2, Peli2, Kpna6, Epb41, Lix1, Tubb5, Rerg, Hexim1, Laptm4b, Gins1,
Shc1, Cks1b, Cdk19, Utp3, Ube2d3, Tufm, Ticrr, Slc35b1, Senp2, Selenop, Prss1, Plau, Pitpnc1, Ncoa4, Mta2, Mrps17, Mnt, Med25, Mafa, Glmp, Eif2b2, Ddb2, Dapk3, Cstf2t, Cracr2a,
Brf2, Baz1a, Armcx4, Abhd17a, Tcf12, Fscn1, Cltc, Dnajc12, Ephb4, Amotl2, Spart, Satb2, Rev3l, Nrarp, Mink1, Aste1, Slitrk5, Sdcbp, Gatad2b, Vapb, Scaper, Nrep, Arl15, Zfp62, S1pr1,
Rpl41, Armc8, Actn1, Zfp438, Wasf2, Tspyl3, Supt7l, Slc4a1ap, Slc2a9, Sap18b, Sap18, Prr13, Palb2, Pagr1a, Mcm3, Lmcd1, Irgq, Galnt5, Dctn5, Cnot3, Atg101, Arrdc4, Ankrd40, Junb, Hnrnpd,
Rnd3, Rcc2, Gm13290, Gm13289, Gm13285, Col3a1, Tmpo, H4c17, H2ac23, Txn1, Ric1, Ifnz, Zfand3, Trappc5, Tcta, Srsf1, Spred2, Snrpb, Slc16a13, Slc14a2, Sec23a, Rit2, Rhoa, Rack1, Rab3a,
Ppp1r7, Pcx, Pcolce2, Pask, Osbpl1a, Nme5, Nkx1-2, Nexn, Mrpl45, Mcts2, Ldb1, Kmt5a, Kif13a, Khsrp, Kcnip4, Qtman, G3bp1, Fbxw5, Fam90a1b, Ccz1, C8g, Apoo, Abcb7, Septin11, Fam135a,
Sall1, Rfx3, Naa50, Gm13276, Atp6v1a, Wwtr1, Stag1, Exd2, Trp53bp2, Ppp6r3, Hnrnph1, Gng12, Ftl1, Wnt5a, Zmynd12, Zfp618, Zfp61, Wdr7, Wdr59, Urm1, Trim41, Tbc1d10b, Stard3, Six5, Ripor2,
Psd3, Ppcs, Pde1b, Os9, Nabp2, Mylpf, Lrr1, Lmo1, Khdrbs1, Itpr1, Itgb3bp, Inppl1, Inava, Gmfb, Efcab7, Dnajc15, Daw1, Cep41, Ap2m1, Amdhd2, Acss3, Casz1, Pank1, Fmc1, Fbn2,
Baz2b, Timeless, Rbm12, Mmadhc, Mat2b, H2ax, Cpne1, Prkag2, Lbr, Clasp1, Cep120, Nfyc, Kmt2a, Zeb2, Gm13272, Cdkl3, Tyw1, Sbds, Zfp870, Tmem259, Tcf3, Tbcb, Ssc5d, Sp4, Slc25a39,
Rrad, Rpl38, Polr2i, Phf21b, Phf14, Pak3, Neurl1a, Coxfa4, Mrtfa, Morn4, Map3k14, Lrp2bp, Ino80c, Il18rap, Haus4, H2bc15, H2ac15, Gtpbp2, Glce, Emilin3, Cxcl10, Atp6v1e2, Armc1, Sdf2l1, Klhl24,
Hbp1, Fos, Ubtf, Ralbp1, Mcl1, Helt, H3c8, Ptprg, Ppm1b, Neurod1, Dcn, Socs2, Elob, Akirin2, Rsbn1, Creb3l2, Zswim4, Zfp760, Zfp395, Tbc1d16, Ssbp1, Spcs1, Ranbp6, Polr3b, Mrpl10,
Mcm9, Lrrc46, Lgals12, Gss, Gpr137, Gm4861, Glt8d1, Galnt7, Atosa, Dtnb, Dpep2, Dop1b, Dnaja1, Dis3l, Dhx8, Chkb, Ccdc40, Caps2, Cacfd1, Bad, Agk, Zcwpw1, Ywhag, Trmt2a, Satb1,
Rgma, Ranbp1, Mepce, Chka, Mn1, Snap25, Fzd7, Eif4h, Dpf3, Trim7, Sfpq, Ptk2, Pus10, Gm13288, Btg1, Yipf5, Whamm, Wbp2, Utp15, Tsku, Tmem109, Tbc1d1, Slx4ip, Sirt7, Sem1,
S1pr2, Rtn4r, Rsad2, Rps17, Qsox2, Ppm1k, Poc5, Pcsk5, Oaf, Mob4, Mkks, Lrrc17, Fads1, Cdh20, Casp4, Arid4a, Ankra2, Anapc15, Spen, Gas2, Tcim, Ppp1ccb, Ppp1cc, H1f3, Dhx9,
Sdk1, Nup107, Frzb, Dcaf11, Cbfa2t2, Lbh, Fignl1, Csnk1a1, C87436, Tfdp2, Setd1b, Zfp689, Zfp658, Uqcrh, Tsn, Trim3, Tpd52l2, Tfam, Tceal8, Taf8, Swsap1, Rai1, Pttg1, Phb1, Nup85,
Nucks1, Ndrg1, Mlf2, Mgat5, Med6, Lrrc41, Khk, Itpripl2, Itpkb, Insr, Ing4, Hsd17b7, Hibadh, Frg1, Fbxo32, Fam151b, Elf2, Dnm2, Col5a2, Cldn12, Castor2, Cacna1h, Bmf, Ankrd44, Ahcy
